Organism: Mus musculus
Source: Rat Genome Database disease ontology annotations
Evidence codes: IAGP association of genotype and phenotype; ISO sequence orthology

Genes annotated directly (1):
- Bbs7: IAGP from MouseDO; ISO from CTD; ISO from OMIM; 1 more

Disease: Bardet-Biedl syndrome 7
A Bardet-Biedl syndrome characterized by retinitis pigmentosa, postaxial polydactyly, impaired intellectual development, obesity, renal anomalies, and hypogenitalism that has material basis in homozygous mutation in the BBS7 gene on chromosome 4q27.
Identifier: DOID:0110129
Synonyms: BBS7; BBS7-RELATED CILIOPATHY; BBS7-related condition
Parent terms: is a Bardet-Biedl syndrome
